# epidermolysis bullosa simplex 5A Ogna type

Organism: Xenopus tropicalis
Source: Alliance of Genome Resources disease annotations
Evidence codes: IEA electronic annotation

An epidermolysis bullosa simplex characterized by skin blisters originating in the deepest areas of the basal cell cytoplasm just above the hemidesmosomes, skin bruising and that has material basis in heterozygous mutation in the PLEC1 gene on chromosome 8q24.

Associated genes (1):
- plec (plectin): implicated via orthology, IEA based on PLEC (Hsa), Plec (Mmu)

Identifier: DOID:0060736
Synonyms: EBS5A; EBS-O; EBSOG; Ebs-Og; epidermolysis bullosa simplex 1; epidermolysis bullosa simplex Ogna type
Parent terms: is a autosomal dominant disease; is a epidermolysis bullosa simplex
